Organism: Homo sapiens
Source: GenCC gene-disease validity submissions

Genes (5):
- EIF2B5 (eukaryotic translation initiation factor 2B subunit epsilon): strong (autosomal recessive, Genomics England PanelApp); definitive (autosomal recessive, Myriad Women's Health); strong (autosomal recessive, PanelApp Australia) PMID:11704758 PMID:12325082
- EIF2B4 (eukaryotic translation initiation factor 2B subunit delta): strong (autosomal recessive, Genomics England PanelApp); strong (autosomal recessive, PanelApp Australia) PMID:11835386 PMID:12707859
- EIF2B2 (eukaryotic translation initiation factor 2B subunit beta): strong (autosomal recessive, Genomics England PanelApp); definitive (autosomal recessive, Illumina) PMID:11704758 PMID:14566705
- EIF2B1 (eukaryotic translation initiation factor 2B subunit alpha): strong (autosomal recessive, Genomics England PanelApp); strong (autosomal recessive, PanelApp Australia) PMID:11835386 PMID:15776425
- EIF2B3 (eukaryotic translation initiation factor 2B subunit gamma): strong (autosomal recessive, Genomics England PanelApp); strong (autosomal recessive, PanelApp Australia) PMID:11835386 PMID:18263758

Disease: leukoencephalopathy with vanishing white matter
Identifier: MONDO:0011380
